# benzaldehyde dehydrogenase (NAD+) activity

Organism: Homo sapiens
Source: Gene Ontology annotations
Aspect: molecular function
Evidence codes: EXP inferred from experiment; IBA biological aspect of ancestor; IDA direct assay; IEA electronic annotation

Catalysis of the reaction: benzaldehyde + NAD+ + H2O = benzoate + NADH + H+.

Genes annotated directly (5):
- ALDH3B1 (aldehyde dehydrogenase 3 family member B1): enables, IEA
- ALDH3A1 (aldehyde dehydrogenase 3 family member A1): enables, IDA PMID:4015840
- ADH4 (alcohol dehydrogenase 4 (class II), pi polypeptide): enables, IDA PMID:3466164
- ALDH1B1 (aldehyde dehydrogenase 1 family member B1): enables, IDA PMID:20616185; IEA
- ALDH1A1 (aldehyde dehydrogenase 1 family member A1): enables, EXP PMID:17175089; EXP PMID:19296407; IEA; IBA

Identifier: GO:0018479
Parent terms: is a aldehyde dehydrogenase (NAD+) activity
